# primary miRNA processing

Organism: Arabidopsis thaliana
Source: Gene Ontology annotations
Aspect: biological process
Evidence codes: IBA biological aspect of ancestor; IGI genetic interaction; IMP mutant phenotype; TAS traceable author statement

A process involved in the conversion of a primary microRNA transcript into a pre-microRNA molecule.

Genes annotated directly (9):
- ABH1 (ARM repeat superfamily protein): acts upstream of or within, IMP PMID:18550839 | involved in, IMP PMID:18550839
- AT1G20410 (Pseudouridine synthase family protein): involved in, IBA
- CBP20 (CAP-binding protein 20): acts upstream of or within, IMP PMID:18550839 | involved in, IMP PMID:18550839
- DCL1 (dicer-like 1): acts upstream of or within, TAS PMID:16144699
- EMB3011 (RNA helicase family protein): acts upstream of or within, IMP PMID:25902521
- RCF3 (RNA-binding KH domain-containing protein): acts upstream of or within, IMP PMID:26227967
- RS40 (arginine/serine-rich splicing factor 35): acts upstream of or within, IGI with RS41 PMID:26227967 | involved in, IBA
- RS41 (RNA-binding (RRM/RBD/RNP motifs) family protein): acts upstream of or within, IGI with RS41 PMID:26227967 | involved in, IBA
- SE (C2H2 zinc-finger protein SERRATE (SE)): acts upstream of or within, IMP PMID:16889646 | involved in, IMP PMID:18550839; IBA

Shown not to apply (1):
- SUO (protein SUO): involved in, IMP PMID:22184231

Complexes and other annotated entities (1):
- Nuclear cap-binding complex: involved in, IMP PMID:18550839

Identifier: GO:0031053
Synonyms: pri-miRNA processing; primary microRNA processing; primary miRNA modification
Parent terms: is a miRNA processing
